Organism: Homo sapiens
Source: TISSUES (Jensen lab), knowledge channel; confidence from 1 to 5
Aspect: BrendaTissueOBO

Genes annotated directly (1):
- AGTRAP (angiotensin II receptor associated protein): confidence 4, UniProtKB-RC

Term: gastrinoma cell
A tumor cell that secretes gastrin; most are islet cell tumors of non-beta cells in the pancreas, but some are found at sites such as the antrum of the stomach, the hilus of the spleen, or regional lymph nodes. This is the usual cause of Zollinger-Ellison syndrome.
Identifier: BTO:0001329
Parent terms: is a pancreatic islet cancer cell
